Category: Metabolism: lipid: glycerolipid
Species: Caenorhabditis elegans
Database: WormCat

Genes (27):
dgtr-1, acl-14, acl-4, acl-2, pgph-1, C55B6.1, acl-5, pisy-1, F52C9.3, acl-1, gpcp-1, phdh-1, pgph-3, M79.2, acl-7, crls-1, K07B1.4, dgat-2, pgs-1, pgph-2, inos-1, R11F4.1, acl-8, gpcp-2, Y82E9BR.14,
W02H5.8, mboa-2
